Relations of Homo sapiens ZNF488 in MSigDB transcription factor motif sets, through Pathway Commons

ZNF488 has its expression controlled by HNF1A; LEF1; VSX1.